Disease: essential tremor 1
Species: Caenorhabditis elegans
Database: Alliance of Genome Resources disease annotations
Description: An essential tremor that has material basis in heterozygous mutation in the DRD3 gene on chromosome 3q13.31.
Identifier: DOID:0111428
Synonyms: ETM1; familial essential tremor 1; FET1; Hereditary Essential Tremor, 1
Parent terms: is a autosomal dominant disease; is a essential tremor
Evidence codes: IEA electronic annotation

Associated genes (2):
- dop-2 (Dopamine receptor 2): implicated via orthology, IEA based on DRD3 (Hsa)
- dop-3 (Dopamine receptor 3): implicated via orthology, IEA based on DRD3 (Hsa)
